Structure: ABalppaa
Species: Caenorhabditis elegans
Database: WormBase anatomy annotations
Description: embryonic cell
Identifier: WBbt:0005944
Parent terms: is a embryonic cell

Genes expressed here (5):
- hlh-2 (Helix-loop-helix protein hlh-2): WBPaper00002826
- hcp-3 (Histone H3-like centromeric protein hcp-3): uncertain, WBPaper00005281
- pes-1 (Forkhead box protein pes-1): WBPaper00040986; WBPaper00001926
- elt-6 (Transcription factor elt-6): WBPaper00040986; WBPaper00004833
- egl-18 (Putative transcription factor egl-18): WBPaper00004833

Genes expressed here: WBPaper00040986 (38):
aptf-4, attf-2, B0310.2, ceh-21, ceh-43, cnd-1, dhhc-10, die-1, dpl-1, egl-27, egl-5, eor-1, F16B12.6, fkh-4, gadr-1, glp-1, hlh-3, hmg-1.2, isw-1, lin-13, lsy-27, madf-10, mep-1, mml-1, myrf-2,
nfyb-1, nhr-23, pbrm-1, sdc-2, sdz-28, sea-1, skr-8, sma-9, swsn-7, T22C8.3, tbx-11, tlp-1, ZK185.1
